Organism: Homo sapiens
Source: Harmonizome dataset HPO Gene-Disease Associations
Set type: phenotype
Association: gene-phenotype associations by mapping disease genes to disease phenotypes
Measurement: association by data aggregation

Genes (34):
B3GAT3, GLI3, MED12, CREBBP, USP9X, RBM8A, KIF22, IFT122, COL10A1, WNT5A, EZH2, SNIP1, SALL1, WDR19, ADAMTS10, MEGF8, NOG, GPC3, ROR2, SUMF1, EP300, B3GALT6, ACAN, COL2A1, NPR2,
FLNB, XYLT1, FGFR1, FBN1, NHS, FGFR2, G6PC3, HOXD13, FLNA

Gene set: broad finger
Increased width of a non-thumb digit of the hand. (Human Phenotype Ontology, HP_0001500)
Link: http://compbio.charite.de/hpoweb/showterm?id=HP:0001500
